dolichol-linked oligosaccharide biosynthetic process
Homo sapiens, miEAA, miRPathDB GO Biological process mature

microRNAs (3):
- hsa-miR-100-5p
- hsa-miR-1255a
- hsa-miR-1255b-5p
